GO term: membrane (part 1 of 2)
Species: Rattus norvegicus
Database: Gene Ontology annotations
Description: A lipid bilayer along with all the proteins and protein complexes embedded in it and attached to it.
Identifier: GO:0016020
Parent terms: is a cellular anatomical structure
Child terms with annotated genes: annulate lamellae (7); plasma membrane (6350); clathrin-coated pit (72); outer membrane (247); extrinsic component of membrane (192); organelle membrane (3516); phagophore assembly site membrane (21); nuclear outer membrane-endoplasmic reticulum membrane network (1264); coated membrane (103); side of membrane (741); plasma membrane region (1543); membrane protein complex (1277); membrane microdomain (357)
Aspect: cellular component
Further genes annotated only to more specific terms: 3971
Evidence codes: EXP inferred from experiment; HDA high-throughput direct assay; IBA biological aspect of ancestor; IC inferred by curator; IDA direct assay; IEA electronic annotation; IMP mutant phenotype; ISO sequence orthology; ISS sequence or structural similarity; NAS non-traceable author statement; TAS traceable author statement

Genes annotated directly (178):
- Vapa (VAMP associated protein A): located in, IDA PMID:14561759
- Dlg4: located in, IDA PMID:20089912; ISO
- Nrg1: located in, IDA PMID:21044615; IEA
- Slc45a1: is active in, IBA | located in, EXP PMID:12417639; ISO
- Nat8f1 (N-acetyltransferase 8 (GCN5-related) family member 1): located in, NAS PMID:11397015; IEA
- Npr1: located in, EXP PMID:2563900; IEA
- Rcc2: colocalizes with, IEA | is active in, IBA | located in, ISO
- Stx1a (syntaxin 1A): located in, NAS PMID:1321498; IEA; ISO
- Asic1: located in, IDA PMID:11448963; IEA
- Amigo3 (adhesion molecule with Ig like domain 3): is active in, IBA | located in, NAS PMID:12629050; IEA
- Cpd: located in, ISS
- Plekha8: is active in, IBA | located in, ISS
- Nsmf: located in, IDA PMID:18303947; IEA
- Nlrp3: is active in, ISS; ISO | located in, ISS; IEA; ISO
- Mycbpap: located in, EXP PMID:15607946; IEA
- Wipi2: colocalizes with, IEA | located in, ISO
- Slco1a1: located in, IDA PMID:12006354; IEA
- Pi4k2a (phosphatidylinositol 4-kinase type 2 alpha): is active in, ISO | located in, EXP PMID:11244087; ISS; IEA; ISO
- Pcyt1a: located in, EXP PMID:24275660; EXP PMID:639816; IEA
- Kcnab2: located in, EXP PMID:21357749; EXP PMID:9334400; IEA; ISO
- Sema4f: located in, IDA PMID:10051670; IEA
- Kcnmb1: located in, IDA PMID:20443052; IEA; ISO
- Cdk5r2 (cyclin-dependent kinase 5 regulatory subunit 2): located in, IDA (part of brain) PMID:10683146
- Rab2a: located in, IDA PMID:14561759
- Mark2: located in, IDA PMID:14741102; ISO
- Syngr2: located in, IDA PMID:9446595; IEA
- Kcnn2: located in, IDA PMID:11323678; IEA
- Anxa2: located in, IDA PMID:23525114
- Ttyh1 (tweety family member 1): is active in, IEA; ISO | located in, IEA
- Adam1a: located in, NAS PMID:9358007; IEA
- Ddhd2: is active in, ISO | located in, IEA; ISO
- Tmem86b: is active in, IBA | located in, IDA PMID:21515882; IEA; ISS; ISO
- Klc1: located in, IDA PMID:14985359
- Stk11: located in, EXP PMID:18774945; ISS; IEA; ISO
- P2rx4: located in, IC (part of microglial cell) PMID:17299767; IEA; ISO
- Cd24: located in, ISS; ISO; ISS PMID:10037815
- Nsg1: located in, EXP PMID:28874679; IEA
- Slc2a13: located in, IDA (part of neuron; part of glial cell; part of brain) PMID:14749729; IEA
- Gucy2e (guanylate cyclase 2E): located in, EXP PMID:7831337; IEA
- Dgkg: located in, IDA PMID:7809169; IEA; ISO
- Nat8f3: located in, NAS PMID:11397015
- Pdlim5: located in, IDA PMID:8940095
- Paf1: located in, ISO | part of, IEA
- Pdpn: located in, EXP PMID:9327748; IEA; ISO
- Atp1b2: located in, IDA (part of hippocampal astrocyte; part of hippocampal formation; part of astrocyte of the cerebral cortex; part of cerebral cortex) PMID:28787093
- Bloc1s6: is active in, IEA | located in, ISS; IEA
- Dlg2 (discs large MAGUK scaffold protein 2): located in, EXP PMID:11997254; IDA PMID:20089912; IEA
- Plcb3: located in, EXP PMID:8454637; IEA
- Wnk1: located in, IDA (part of brain) PMID:25515571
- Nat8f5: located in, NAS PMID:11397015; IEA
- Tas1r2: located in, IC PMID:11917125; IEA
- Zfyve1: colocalizes with, IEA | located in, ISO
- Cuzd1: located in, NAS PMID:20011424; ISO
- Nat8: located in, NAS PMID:11397015; ISS; ISO
- Ptges: is active in, IBA | located in, EXP PMID:11067848; IEA; ISO
- Erc1: located in, IDA PMID:27626661; IEA
- Drd3 (dopamine receptor D3): located in, IDA PMID:8302280; IEA; ISO
- Ctnnb1: located in, IDA PMID:16815997; IEA; ISO
- Kcna1: is active in, IBA | located in, EXP PMID:11086297; EXP PMID:9334400; IEA; ISO
- Tgfbr3 (transforming growth factor beta receptor 3): located in, TAS PMID:1333192; IDA PMID:8106553
- Anxa1: located in, EXP PMID:3020049; IEA; ISO
- Kcna4: is active in, IBA | located in, IDA PMID:8361540; IEA; ISO
- Adcy3: located in, IDA PMID:40492272; ISS; ISO
- Capn10: located in, IDA PMID:17150188
- Nsg2: located in, EXP PMID:28874679; IEA
- Rhob: located in, IDA PMID:21440892; IEA
- Sdc3: located in, IDA (part of prosomere) PMID:15603739; IEA
- Dpysl2: colocalizes with, ISS | located in, IEA; ISO
- Lypd6: located in, IDA PMID:27344019
- Pgrmc2: is active in, IBA | located in, ISS; IEA
- Src: located in, IDA PMID:10698670; ISO
- Aqp9: located in, NAS PMID:9733774; IEA
- Tas1r1: located in, IC PMID:11917125; IEA
- Cuta: located in, ISO; ISS PMID:10954708
- Anxa6: located in, IDA PMID:23525114
- Rgs8: located in, EXP PMID:9394004; IEA
- Ago2: located in, IDA PMID:11553639
- Hcar1: is active in, IEA; ISO | located in, IEA
- Abhd17a: is active in, IEA; ISO
- Slc1a1: located in, IDA (part of retina; part of capillary endothelial cell; part of retinal blood vessel endothelial cell) PMID:26133720; IEA; ISO
- Pik3c2g: located in, EXP PMID:9516481; IEA; ISO
- Glra1: located in, IDA PMID:17145751; IEA; ISO
- Kcnc2: located in, EXP PMID:11281123; IDA PMID:7643197; IEA; ISO
- Rack1: located in, HDA (part of mesenchymal stem cell; part of osteoblast) PMID:16210410
- Adora1: located in, IDA PMID:19574994; IEA
- Selenbp1: located in, EXP PMID:17377489; IEA
- Gsk3b: located in, IDA PMID:16815997; IEA
- Clcn5: located in, IDA PMID:14675051; IEA; ISO
- Kcnb1: located in, EXP PMID:8508921; IEA
- Cdhr5: located in, NAS PMID:10801787; IEA
- Suco: is active in, IBA | located in, IEA; ISS; ISO
- Als2 (alsin Rho guanine nucleotide exchange factor ALS2): located in, IDA PMID:15033976
- Synj1: is active in, IBA | located in, EXP PMID:8798761; IEA
- Sh3gl2: is active in, IBA | located in, EXP PMID:9238017; IEA
- Dcc: located in, EXP PMID:8861902; IEA
- Atp1a2: located in, IDA (part of hippocampal astrocyte; part of hippocampal formation; part of astrocyte of the cerebral cortex; part of cerebral cortex) PMID:28787093; IEA; ISO
- Nat8b: located in, NAS PMID:11397015
- Phlpp1: located in, EXP PMID:12594205; IEA
- Ncs1: located in, EXP PMID:10514519; ISS; IEA
- Adcy2: located in, EXP PMID:1719547; IDA PMID:18164588; EXP PMID:22906005; ISS; 2 more
- Cds1: located in, IDA PMID:29253589; IEA
- Atp1b1: located in, IDA PMID:28787093; IEA; ISO
- C1galt1: located in, EXP PMID:11673471; IEA; ISO
- Tmed2: located in, IDA PMID:8663407
- B3gat2: located in, NAS PMID:10082676; IEA
- Atp2a1: is active in, IBA | located in, IEA; ISS
- Adcy4: located in, IDA PMID:8900209
- Tmprss11g: located in, EXP PMID:15558215; IEA
- Fam72a: located in, IDA PMID:19755123
- Vps50: located in, EXP PMID:31721635; IDA PMID:3172165; IEA
- Ephx1: located in, IDA PMID:22798687; IDA PMID:9245728; IDA PMID:9854022
- Nptn: located in, TAS PMID:11431460
- Atp1a1: located in, IDA PMID:28787093; IEA; ISS; ISO
- Ppp1r14c: located in, IDA PMID:11812771
- Gsdme: is active in, IBA; ISO | located in, IEA; ISO
- Strn (striatin): located in, EXP PMID:23015759; IEA
- Prkcz: located in, EXP PMID:8378304; IEA
- Adcy6: located in, IDA PMID:15385642; IEA
- Abhd6: is active in, IBA | located in, ISS; ISO
- Prkd1: located in, IDA PMID:15652511
- Pnpla8: is active in, IBA | located in, ISS; ISO
- Scd: located in, IDA PMID:2892838; IEA; ISO
- Inppl1: located in, EXP PMID:12351701; IEA; ISO
- Cast: located in, IDA PMID:27626661; ISO
- Slc5a11: located in, EXP PMID:17932225; IEA
- Trpv1: located in, IDA PMID:10201375; IDA PMID:27281200; IEA; ISO
- Syt4: located in, NAS PMID:7892240; IEA
- Cdk5: located in, IDA (part of brain) PMID:10683146; IDA PMID:11276227
- Arf5: located in, ISS
- Gosr1: located in, IDA PMID:15728249; IEA
- Avpr1a: located in, NAS PMID:1560825; IEA
- Picalm: located in, IMP PMID:25898166
- Macf1: is active in, IBA | located in, IDA PMID:16815997; IEA
- Kcna2 (potassium voltage-gated channel subfamily A member 2): is active in, IBA | located in, EXP PMID:10624965; EXP PMID:16002581; EXP PMID:18004376; EXP PMID:18638484; 7 more
- Sdf2l1: located in, IDA PMID:23444373
- Myzap: located in, IDA PMID:20093627
- Prf1: is active in, IBA; ISO | located in, ISS; ISO
- Lrrc32: located in, IDA PMID:31198639
- Slc5a7: located in, NAS PMID:10649566; IEA; ISO
- Pef1: located in, EXP PMID:27276012; IEA; ISO
- Tmed10: located in, IDA PMID:8663407
- Tmub1 (transmembrane and ubiquitin-like domain containing 1): located in, EXP PMID:24240191; IEA; ISO
- Drd2 (dopamine receptor D2): located in, IDA PMID:8302280; IEA; ISO
- Kcnj5: located in, EXP PMID:7877685; IEA; ISO
- Gnai1: located in, EXP PMID:26253820
- Plekhb1: is active in, IBA | located in, EXP PMID:10200314; IEA; ISO
- Cdk5r1: located in, IDA PMID:11276227
- Wnk4: located in, IDA (part of brain; part of lens fiber) PMID:25515571
- Kcnab1: located in, EXP PMID:15618540; IEA
- Aoc3: located in, ISO; ISS PMID:9653080
- Pln: is active in, IBA | located in, IEA; ISS; ISO
- Lypd3: located in, IDA PMID:15729693; IEA
- Vps54: located in, EXP PMID:31721635; IDA PMID:3172165; IEA
- Atp7a (ATPase copper transporting alpha): located in, IDA PMID:12488345; IEA; ISO
- Rph3a: located in, EXP PMID:17166855; IEA
- Cx3cl1 (C-X3-C motif chemokine ligand 1): located in, IDA (part of hippocampal neuron) PMID:16019082; ISO
- Rps11: located in, HDA (part of mesenchymal stem cell; part of osteoblast) PMID:16210410
- Slc4a4: is active in, ISO | located in, IDA PMID:10069984; IEA; ISO
- Atp1a3: located in, IDA (part of hippocampal neuron; existence overlaps fully formed stage; part of cerebellar neuron; existence overlaps fully formed stage) PMID:26224839; IEA
- Rab1b: located in, EXP PMID:1918138; IEA; ISO
- Rac1: located in, IDA PMID:20696765; ISO
- Gucy2f: located in, EXP PMID:7831337; IEA
- Tas1r3: located in, IC PMID:11917125; IEA
- Hpca: located in, IDA PMID:1543495; IDA PMID:8360179; IEA
- Acvr1c: located in, EXP PMID:15196700; IEA; ISO
- Opn4: located in, TAS PMID:11834834; IEA
- Cds2: located in, IDA PMID:29253589; IEA
- Rhoa: located in, IDA PMID:21440892
- Ccn1: located in, IDA PMID:15117851
- Itpr1: is active in, IDA (part of smooth endoplasmic reticulum membrane; part of presynapse) PMID:1311032; IDA (part of smooth endoplasmic reticulum membrane; part of presynapse; part of GABA-ergic synapse; part of cerebellum) PMID:1311032; IDA (part of smooth endoplasmic reticulum membrane; part of postsynapse) PMID:1311032; IDA (part of smooth endoplasmic reticulum membrane; part of postsynapse; part of cerebellum) PMID:1311032 | located in, IEA
- Vps45: located in, IDA PMID:9243506; IEA
- Rpe65: located in, ISS
- Ugcg: is active in, IBA | located in, IDA PMID:9867864
- Mgst1: located in, IDA PMID:16806268; IEA
- Naaladl1: located in, IDA PMID:9388249
- Hspa5: is active in, IBA | located in, IDA PMID:23444373
- Frey1: is active in, IEA; ISO
- Sema5a: located in, IDA (part of prosomere) PMID:15603739; IEA; ISO

Genes annotated directly: located in, IEA (4152):
1700028J19Rikl, 2200002J24Rikl, 2510039O18Rikl, A3galt2, A4gnt, AABR07005775.1, AABR07021955.1, AABR07027872.1, AABR07029581.1, AABR07052465.1, Aadac, Aadacl2, Aadacl2fm3, Aadacl2l, Aatk, Abca1, Abca12, Abca13, Abca14, Abca15, Abca16, Abca17, Abca3, Abca5, Abca6,
Abca7, Abca8, Abca8a, Abca9, Abcb10, Abcb1b, Abcb5, Abcb6, Abcb7, Abcc1, Abcc10, Abcc3, Abcc6, Abcc8, Abcc9, Abcd1, Abcd2, Abcd3, Abcd4, Abcg1, Abcg3, Abcg3l1, Abcg3l2, Abcg3l3, Abcg3l4,
Abcg4, Abcg8, Abhd1, Abhd13, Abhd14a, Abhd3, Abo, Abo2, Abo3, Abtb3, AC107331.1, Ace, Ace2, Ace3, Acer1, Acer2, Ackr1, Ackr2, Ackr3, Ackr4, Ackr5, Acsbg2, Acvr1, Acvr1b, Acvr2a,
Acvr2b, Acvrl1, Adam12, Adam18, Adam19, Adam1b, Adam2, Adam21, Adam25, Adam26a, Adam28, Adam29, Adam3, Adam30, Adam32, Adam33, Adam34, Adam34l, Adam4, Adam5, Adam6, Adam7, Adam8, Adam9, Adcy8,
Adcyap1r1, Adgra1, Adgra2, Adgra3, Adgrb1, Adgrb2, Adgrb3, Adgrd1, Adgre1, Adgre4, Adgre5, Adgrf1, Adgrf2, Adgrf3, Adgrf4, Adgrf5, Adgrg1, Adgrg2, Adgrg3, Adgrg4, Adgrg5, Adgrg6, Adgrg7, Adgrl1, Adgrl2,
Adgrl3, Adgrl4, Adgrv1, Adipor1, Adipor2, Adora2b, Adora3, Adra1d, Adra2a, Adra2b, Adra2c, Afg3l1, Afg3l2, Agpat1, Agpat2, Agtr1a, Agtr1b, Agtr2, Akap10, Akap12, Akap6, Akt3, Alg2, Alk, Alox5ap,
Amhr2, Ankrd46, Ano1, Ano10, Ano2, Ano3, Ano4, Ano5, Ano6, Ano8, Ano9, Antxr1, Antxrl1, Antxrl2, Antxrl3, Ap2a1, Ap2a2, Ap2b1, Ap2m1, Ap2s1, Apcdd1l, Aph1bl2, Aplnr, Aplp2, Aqp10,
Aqp11, Aqp12a, Aqp3, Aqp4, Aqp5, Aqp6, Aqp7, Aqp8, Areg, Arfgef1, Arfgef3, Arhgap1, Arhgap15, Arhgap17, Arhgap27, Arhgap8, Arhgef1, Arhgef11, Arhgef12, Armh3, Arv1, Arxes1, Arxes2, Asap1, Asap2,
Asgr1, Asgr2, Asic3, Asic4, Asic5, Asphd2, Asprv1, Atp10a, Atp10d, Atp11a, Atp11c, Atp12a, Atp13a1, Atp13a2, Atp13a3, Atp13a4, Atp13a5, Atp1a4, Atp2b1, Atp2b2, Atp2b3, Atp2c1, Atp2c2, Atp4a, Atp5me,
Atp5po, Atp6v0a2, Atp6v0a4, Atp6v0e1, Atp6v0e2, Atp8a1, Atp8b1, Atp8b2, Atp8b4, Atp9a, Atp9b, Atrnl1, Avpr1b, Avpr2, Azin2, B3galnt1, B3galnt2, B3galt1, B3galt2, B3galt4, B3galt5, B3galt6, B3galt9, B3gat1, B3gat3,
B3glct, B3gnt2, B3gnt3, B3gnt4, B3gnt5, B3gnt6, B3gnt7, B3gnt8, B3gnt9, Bace2, Baiap2, Baiap3, Bambi, Bcan, Bcap29, Bcap31, Bcl6b, Bdkrb1, Bdkrb2, Begain, Best1, Best2, Best3, Best4, Bet1,
Blcap, Bmpr1a, Bmpr1b, Bmpr2, Bnip3, Bnip3l, Brs3, Bspry, Btn1a1, Btn2a2, Btn3a2, Btnl10, Btnl12, Btnl3, Btnl4, Btnl5, Btnl7, Btnl8, Btnl9, C13h1orf115, C1galt1c1, C1galt1c1-ps1, C1h16orf54, C3ar1, C5ar1,
C5ar2, C8h11orf87, Ca15, Cacfd1, Cachd1, Cacna1a, Cacna1e, Cacna1g, Cacna1i, Cacna1s, Cacna2d1, Cacna2d2, Cacna2d3, Cacna2d4, Cacng1, Cacng2, Cacng3, Cacng4, Cacng5, Cacng6, Cacng7, Cacng8, Calcr, Calcrl, Calhm1,
Calhm3, Calhm4, Calhm5, Caly, Casr, Catsper1, Catsper2, Catsper3, Catsper4, Ccdc167, Ccdc188, Ccdc32, Ccr1, Ccr10, Ccr1l1, Ccr2, Ccr3, Ccr4, Ccr5, Ccr6, Ccr7, Ccr8, Ccr9, Ccrl2, Cd151,
Cd163, Cd164l2, Cd2, Cd200l1, Cd200r1l, Cd207, Cd244, Cd247, Cd248, Cd276, Cd28, Cd302, Cd320, Cd33, Cd36l2, Cd37, Cd3d, Cd3e, Cd3g, Cd4, Cd40, Cd40lg, Cd44, Cd46l1, Cd48,
Cd5, Cd55, Cd5l, Cd6, Cd63, Cd68, Cd7, Cd70, Cd79a, Cd79b, Cd82, Cd84, Cd96, Cd99, Cdc50b, Cdh10, Cdh11, Cdh12, Cdh13, Cdh15, Cdh16, Cdh17, Cdh18, Cdh19, Cdh2,
Cdh20, Cdh22, Cdh23, Cdh24, Cdh26, Cdh3, Cdh4, Cdh5, Cdh6, Cdh7, Cdh8, Cdh9, Cdhr1, Cdhr17, Cdhr18, Cdhr2, Cdhr3, Cdhr4, Celsr2, Celsr3, Cemip, Cemip2, Cend1, Cept1, Cers1,
Cers2, Cers3, Cers4, Cers5, Cers6, Cfi, Chic1, Chic2, Chl1, Chmp3, Chn1, Chn2, Chodl, Chpt1, Chrm1, Chrm3, Chrm5, Chrna10, Chrna2, Chrna3, Chrna5, Chrna6, Chrna9, Chrnb1, Chrnb2,
Chrnb3, Chrnb4, Chrnd, Chrne, Chrng, Chst10, Chst11, Chst12, Chst13, Chst14, Chst8, Chst9, Cirop, Clcn1, Clcn2, Clcn3, Clcn4, Clcn6, Clcn7, Clcnka, Clcnkb, Cldn1, Cldn10, Cldn11, Cldn14,
Cldn15, Cldn16, Cldn18, Cldn19, Cldn2, Cldn20, Cldn22, Cldn23, Cldn24, Cldn25, Cldn3, Cldn34b, Cldn34b3, Cldn34b4, Cldn34c4, Cldn34d, Cldn34e, Cldn4, Cldn5, Cldn6, Cldn7, Cldn8, Cldn9, Cldnd1, Cldnd2,
Clec10a, Clec14a, Clec1a, Clec1b, Clec2l, Clec2m, Clec4f, Clec7a, Clec9a, Clmn, Clmp, Cln8, Clptm1, Clrn2, Clrn3, Clstn2, Clstn3, Clta, Cltb, Cmklr1, Cmklr2, Cmtm1, Cmtm2b, Cmtm3, Cmtm4,
Cmtm5, Cmtm6, Cmtm7, Cmtm8, Cnga2, Cnga3, Cnga4, Cngb3, Cnih1, Cnih4, Cnksr2, Cnksr3, Cnnm1, Cnnm3, Cnppd1, Cnr1, Cnr2, Cntfr, Cntnap1, Cntnap3, Cntnap4, Cntnap5a, Cntnap5b, Cntnap5bl1, Cntnap5c,
Cobll1, Cog2, Cog3, Col17a1, Colec12, Coq2, Corin, Cox10, Cox15, Cox18, Cpe, Cr1l, Cr2, Crbn, Creld1, Crhr2, Crim1, Crlf2, Crls1, Crtam, Csf1, Csf2ra, Csf2rb, Csf3r, Csmd1,
Csmd2, Ctla4, Ctxn1, Ctxn2, Ctxn3, Ctxnd1, Cwh43, Cx3cr1, Cxcr1, Cxcr3, Cxcr4, Cxcr5, Cxcr6, Cyb561, Cyb561d1, Cyb5r1, Cybb, Cyp19a1, Cyp20a1, Cyp26c1, Cyria, Cyrib, Cysltr1, Cystm1, Cyyr1,
Dad1, Dapp1, Dcaf17, Dcbld1, Dcbld2, Dchs1, Dchs2, Dcst1, Dcst2, Dcstamp, Ddr1, Ddr2, Degs1, Degs1l1, Degs1l2, Degs2, Dennd5b, Dhcr7, Dhodh, Dhrs3, Diras1, Diras2, Diras3, Disp1, Dlc1,
Dlgap4, Dlk2, Dll1, Dll3, Dll4, Dmbt1, Dmbt1l1, Dnaja2, Dnajc25, Dnajc4, Dnajc5b, Dnajc5g, Doc2a, Doc2b, Doc2g, Dock1, Dock2, Dock5, Dpy19l1, Dpy19l2, Dpy19l3, Dpy19l4, Drd5, Dsc1, Dsc2,
Dsc3, Dse, Dsel, Dsg1, Dsg2, Dsg3, Dsg4, Dysf, Ebi3, Ebp, Ebpl, Ece2, Ecel1, Eda, Eda2r, Edar, Edem1, Edem2, Edem3, Ednra, Ednrb, Efna1, Efna2, Efna3, Efna4,
Efna5, Efnb1, Efnb2, Efnb3, Egf, Egfl6, Elfn2, Elmo1, Elovl1, Elovl2, Elovl3, Elovl4, Elovl5, Elovl6, Elovl7, Emcn, Emp1, Emp2, Emp3, Enpp5, ENSRNOG00000062693, ENSRNOG00000062718, ENSRNOG00000063623, ENSRNOG00000063827, ENSRNOG00000064353,
ENSRNOG00000064831, ENSRNOG00000065137, ENSRNOG00000066038, ENSRNOG00000066432, ENSRNOG00000066602, ENSRNOG00000066920, ENSRNOG00000067313, ENSRNOG00000067327, ENSRNOG00000067562, ENSRNOG00000068521, ENSRNOG00000068544, ENSRNOG00000069156, ENSRNOG00000070772, Entpd3, Entrep1, Entrep2, Entrep3, Epcam, Epgn, Epha1, Epha10, Epha2, Epha3, Epha4, Epha5,
Epha6, Epha7, Ephb2, Ephb3, Ephb4, Ephb6, Epor, Eps15l1, Eras, Erbb2, Erbb3, Erbb4, Erg28, Ergic1, Ergic3, Ermap, Eva1a, Eva1b, Eva1c, Evi2a, Exoc3, Ext1, Ext2, Extl1, Extl2,
Extl3, F2r, F2rl1, F2rl2, F2rl3, Fabp6, Fam151a, Fam163a, Fam163b, Fam171a1, Fam171a2, Fam171b, Fam174a, Fam174b, Fam174c, Fam187a, Fam187b, Fam234a, Fam234b, Fam241a, Fam241b, Fam8a1, Fas, Faslg, Fat1,
Fat2, Fat3, Fat4, Faxc, Faxdc2, Fcer1g, Fcer2, Fcgrt, Fcrl2, Fdft1, Fer, Fer1l4, Fer1l5, Fer1l6, Ffar1, Ffar2, Ffar4, Fgfr1, Fgfr2, Fgfr3, Fgfr4, Fkbp11, Fktn, Flnc, Flrt1,
Flt3, Flt3lg, Fmo6, Fndc10, Fndc3b, Fndc3c1, Fndc4, Fpr1, Fpr2, Fpr2l1, Fpr2l2, Fpr2l3, Fpr3, Fras1, Frem1, Frem2, Frem3, Frmd3, Frs2, Frs3, Furin, Fut1, Fut2, Fut4, Fut7,
Fut8, Fut9, Fxyd1, Fxyd3, Fxyd4, Fxyd6, Fxyd7, Fzd1, Fzd10, Fzd2, Fzd3, Fzd4, Fzd5, Fzd6, Fzd7, Fzd8, Fzd9, Gabbr2, Gabra1, Gabra2, Gabra3, Gabra4, Gabra5, Gabra6, Gabrb1,
Gabrb2, Gabrb3, Gabrd, Gabre, Gabrg1, Gabrg2, Gabrg3, Gabrp, Gabrq, Gabrr1, Gabrr2, Gabrr3, Gal3st1, Gal3st3, Galr1, Galr2, Galr3, Gapt, Gbf1, Gca, Gcgr, Gcnt1, Gcnt2, Gcnt3, Gcnt4,
Gcnt7, Gdi2, Gdpd3, Gga1, Gga2, Ggnbp1, Ggta1, Ghsr, Gipr, Glce, Glg1, Glipr1, Glp1r, Glp2r, Glra2, Glra3, Glra4, Glt6d1, Glt6d2, Glt6d3, Glt8d2, Gnat1, Gnat2, Gnaz, Gnrhr,
Golm1, Golm2, Gp1bb, Gp5, Gp9, Gpa33, Gpaa1, Gpbar1, Gper1, Gphra, Gpm6a, Gpm6b, Gpr101, Gpr119, Gpr12, Gpr132, Gpr135, Gpr139, Gpr141, Gpr142, Gpr143, Gpr146, Gpr149, Gpr15, Gpr150,
Gpr151, Gpr152, Gpr153, Gpr155, Gpr156, Gpr157, Gpr160, Gpr161, Gpr162, Gpr165, Gpr17, Gpr171, Gpr173, Gpr174, Gpr176, Gpr179, Gpr18, Gpr180, Gpr183, Gpr19, Gpr20, Gpr21, Gpr22, Gpr25, Gpr26,
Gpr27, Gpr3, Gpr31, Gpr34, Gpr35, Gpr37, Gpr37l1, Gpr39, Gpr4, Gpr45, Gpr50, Gpr52, Gpr55, Gpr6, Gpr61, Gpr62, Gpr63, Gpr65, Gpr68, Gpr75, Gpr82, Gpr83, Gpr84, Gpr85, Gpr87,
Gpr88, Gprc5a, Gprc5b, Gprc5c, Gprc5d, Gprc6a, Gpx8, Greb1, Greb1l, Gria4, Grid1, Grik3, Grin2c, Grin2d, Grin3b, Grina, Grip2, Grk6, Grm1, Grm2, Grm3, Grm4, Grm5, Grm6, Grm8,
Grpr, Gsg1l2, Gucy2g, Gulo, Gxylt1, Gxylt2, Gypa, H2-m10.6l, H2-q7-ps1, Hacd1, Hacd2, Hacd4, Has3, Havcr2, Hcar2, Hck, Hcn1, Hcn4, Hcrtr1, Hcrtr2, Hcst, Hephl1, Herpud2, Hhipl1, Hpcal1,
Hpse, Hpse2, Hras, Hrasl1, Hrh1, Hrh2, Hrh3, Hrk, Hs2st1, Hs6st1, Hs6st2, Hs6st3, Htr1a, Htr1b, Htr1d, Htr1f, Htr2a, Htr2b, Htr2c, Htr3a, Htr3b, Htr5a, Htr5b, Htr6, Htr7,
Ibtk, Icam1, Icam2, Icam4, Icam5, Icmt, Ifgga2l1, Ifgga2l2, Ifgga4l, Ifi27, Ifi27l2a, Ifi47, Ifitm1, Ifitm10, Ifitm2, Ifitm3, Ifitm5, Ifnar2, Ifnlr1, Igdcc3, Igsf6, Igtp, Igtpl1, Il10rb, Il12b,
Il12rb1, Il12rb2, Il13ra1, Il13ra2, Il1r2, Il1rap, Il1rapl2, Il1rl2, Il21r, Il27ra, Il2ra, Il2rb, Il2rg, Il4r, Il5ra, Il6r, Il6st, Il7r, Il9r, Immp1l, Immp2l, Insrr, Irag1, Irag2, Irgc,
Irgm, Irgm2, Itga1, Itga10, Itga11, Itga2, Itga2b, Itga3, Itga4, Itga5, Itga6, Itga7, Itga8, Itga9, Itgae, Itgal, Itgax, Itgb4, Itln1, Itm2a, Itpkb, Itpr2, Itpr3, Itpripl2, Izumo2,
Izumo3, Izumo4, Jak1, Jak2, Jak3, Jaml, Jkamp, Jkampl, Jph1, Jph3, Jtb, Jup, Kcnab3, Kcnc1, Kcnc3, Kcnc4, Kcnd1, Kcne1, Kcne3, Kcne4, Kcnh1, Kcnh2, Kcnh3, Kcnh4, Kcnh5,
Kcnh6, Kcnh7, Kcnh8, Kcnj1, Kcnj13, Kcnj14, Kcnj15, Kcnj3, Kcnj4, Kcnj8, Kcnj9, Kcnk10, Kcnk12, Kcnk13, Kcnk15, Kcnk16, Kcnk18, Kcnk2, Kcnk3, Kcnk4, Kcnk5, Kcnk6, Kcnk7, Kcnk9, Kcnmb2,
Kcnmb4, Kcnn1, Kcnn3, Kcnn4, Kcnq2, Kcnq4, Kcnq5, Kcnt1, Kcnt2, Kdelr1, Kdelr3, Kdr, Kidins220, Kit, Klra1, Klra17, Klra2, Klra22, Klra4, Klra5, Klrb1, Klrb1a, Klrb1b, Klrb1f, Klrg2,
Klrh1, Kremen2, Krtcap3, Ksr2, Lair1, Lamp1, Lamp3, Lamp5, Laptm4b, Laptm5, Layn, Ldc1, Ldlrad1, Lepr, Leprotl1, Lfng, Lgals3bp, Lgr4, Lgr5, Lgr6, Lhcgr, Lhfpl3, Lhfpl7, Lifr, Lim2,
Lingo2, Lingo3, Lingo4, Litafd, Llgl1, Lman1, Lman1l, Lman2, Lman2l, Lmln, Lmtk3, LOC100359656, LOC100361204, LOC100910497, LOC100911818, LOC100912028, LOC102551255, LOC102551813, LOC102552424, LOC102554388, LOC102554937, LOC102555599, LOC103690913, LOC103691839, LOC108348097,
LOC108348195, LOC120093062, LOC120093064, LOC120093079, LOC120093107, LOC120093759, LOC120093820, LOC120093836, LOC120094289, LOC120094362, LOC120094365, LOC120094366, LOC120095320, LOC120095328, LOC120095904, LOC120097805, LOC120098956, LOC120099143, LOC120099144, LOC120100835, LOC120101452, LOC120101643, LOC120101644, LOC120101681, LOC124459649,
LOC130062809, LOC134478834, LOC134478843, LOC134478844, LOC134478863, LOC134478917, LOC134480646, LOC134481169, LOC134481322, LOC134481328, LOC134481329, LOC134481331, LOC134481888, LOC134482878, LOC134483037, LOC134484036, LOC134484821, LOC134484837, LOC134484845, LOC134484849, LOC134484882, LOC134484885, LOC134484903, LOC134484904, LOC134484954,
LOC134485876, LOC134486299, LOC134486345, LOC147995099, LOC688090, LOC690045, Loxl2, Loxl3, Loxl4, Lpar1, Lpar2, Lpar3, Lpar4, Lpar5, Lpar6, Lpcat2b, Lpcat4, Lrfn1, Lrfn2, Lrfn4, Lrfn5, Lrp11, Lrp12, Lrp3, Lrrc1,
Lrrc19, Lrrc3, Lrrc3b, Lrrc4, Lrrc4b, Lrrc57, Lrrc66, Lrrn1, Lrrn3, Lrtm1, Lrtm2, Lta, Ltb, Ltb4r, Ltc4s, Lvrn, Ly49i2, Ly49i3, Ly49i4, Ly49i5, Ly49i7, Ly49i9, Ly49s3, Ly49s4, Ly49s5,
Ly49s6, Ly49s7, Ly49s8, Ly49si1, Ly49si1l1, Ly49si2, Ly49si3, Ly49si3l1, Ly6g6e, Ly75, Ly9, Lysmd4, Madcam1, Mal, Mal2, Mall, Malrd1, Mamdc2, Mamdc4, Man1a1, Man1a2, Man1c1, Manbal, Mansc1, Mansc4,
Map2k5, Map3k1, Mapk10, Marco, Marveld1, Marveld2, Marveld3, Mas1, Mas1l, Mast2, Matk, Mbtps2, Mc1r, Mc2r, Mc3r, Mc4r, Mc5r, Mchr1, Mcoln2, Mcoln3, Mcu, Mdga1, Mdga2, Med28, Megf8,
Megf9, Mettl25b, Mfn2, Mfng, Mfsd11, Mfsd12, Mfsd13b, Mfsd2a, Mfsd2b, Mfsd4b2, Mfsd6, Mfsd6l, Mgam2, Mgat2, Mgat3, Mgst3l1, Mlnr, Mmd, Mmd2, Mmp2, Mmp23, Mob4, Mog, Mospd3, Mpdu1,
Mpig6b, Mpl, Mpv17, Mpv17l, Mpv17l2, Mpz, Mpzl1, Mpzl2, Mpzl3, Mras, Mrgprb13, Mrgprb2, Mrgprb3, Mrgprb3l, Mrgprb4, Mrgprb5, Mrgprd, Mrgpre, Mrgprf, Mrgprg, Mrgprgl1, Mrgprx1, Mrgprx2, Mrgprx2l, Mroh7,
Ms4a1, Ms4a10, Ms4a12, Ms4a13, Ms4a14, Ms4a15, Ms4a18, Ms4a2, Ms4a3, Ms4a4a, Ms4a4c, Ms4a4cl1, Ms4a5, Ms4a6a, Ms4a6b, Ms4a6bl1, Ms4a6c, Ms4a7, Ms4a8, Mslnl, Msr1, Mst1r, mt-Co1, mt-Co2, mt-Co3,
mt-Nd1, Mtch1, Mtcl1, Mtcl2, Mtcl3, Mtnr1a, Mtnr1b, Mxra8, Myadm, Myadml2, Myh7b, Mymk, Myo9a, Myof, Myrfl, Nalcn, Nalf1, Nalf2, Napb, Napg, Nat8f2, Nat8f4, Ncam1, Ncam2, Ncln,
Ndfip2, Ndrg4, Ndufa12, Ndufa13, Ndufa7, Ndufaf2, Ndufs1, Ndufs8, Necap1, Necap2, Neto1, Neto2, Ngef, Niban1, Niban2, Ninj1, Ninj2, Nipa1, Nipal3, Nkain1, Nkain2, Nkg7, Nkr-p1c, Nlgn1, Nlgn2,
Nlgn3, Nmbr, Notch1, Notch2, Notch3, Notch4, Nox1, Nox3, Nox4, Npbwr1, Npc1l1, Npdc1, Npepps, Npffr1, Npffr2, Nphs2, Npnt, Npr2, Npr3, Npsr1, Nptxr, Npy1r, Npy2r, Nrp1, Ntrk1,
Ntrk2, Ntrk3, Ntsr1, Nucb2, Oca2, Ocln, Ocstamp, Odf4, Odr4, Ogfod3, Ogfr, Ogfrl1, Olfr1177, Olfr1350, Olfr164, Olr1024, Olr1052, Olr1057, Olr1088, Olr1090, Olr1092, Olr1093, Olr1096, Olr1102, Olr1143,
Olr1177, Olr1191, Olr1198, Olr1214, Olr1271, Olr1400, Olr1428, Olr1433, Olr1451, Olr1454, Olr1469, Olr1471, Olr1481, Olr1493, Olr1500, Olr1505, Olr1520, Olr1537, Olr1563, Olr1564, Olr1571, Olr1610, Olr1675, Olr1720, Olr1869,
Olr1877, Olr193, Olr220, Olr271-ps1, Olr35, Olr36, Olr385, Olr387, Olr440, Olr5, Olr520, Olr551, Olr59, Olr621, Olr623, Olr655, Olr673, Olr703, Olr716, Olr726, Olr765, Olr906, Olr908, Olr920, Olr936,
Olr943, Olr947, Olr951, Olr952, Olr990, Opn1mw, Opn1sw, Opn3, Opn5, Oprl1, Or10a2, Or10a3, Or10a3c, Or10a4, Or10a48, Or10a49, Or10a5, Or10aa1, Or10ab4, Or10ab5, Or10ac1, Or10ag2, Or10ag52, Or10ag52b, Or10ag54,
Or10ag54b, Or10ag57, Or10ag58, Or10ag59, Or10ag59b, Or10ah1-ps1, Or10ak11, Or10ak13, Or10ak14, Or10ak14b, Or10ak7, Or10ak7b, Or10ak7e, Or10ak7f, Or10al27, Or10al4b, Or10al4c, Or10al5b, Or10al6, Or10al7, Or10am5, Or10c1, Or10d1, Or10d1b, Or10d1g,
Or10d3, Or10d4, Or10d4b, Or10d4c, Or10d5, Or10d5b, Or10d5j, Or10d5jl, Or10g1, Or10g1b, Or10g3, Or10g3c, Or10g6, Or10g9, Or10g9b, Or10h1, Or10h1d, Or10h28, Or10j27, Or10j3, Or10j5, Or10j7, Or10n7, Or10p1, Or10p1l1,
Or10p22, Or10q1, Or10q12, Or10s1, Or10u3, Or10u3b, Or10v1, Or10v9b, Or10w1, Or10w3, Or10x1, Or10x1b, Or10z1, Or11a4, Or11g2, Or11g24, Or11g26, Or11g26b, Or11g27, Or11h23b, Or11h4, Or11h4c, Or11h4d, Or11h6, Or11l3,
Or11m3, Or11n2, Or12d13, Or12d14, Or12d14b, Or12d14c, Or12d2, Or12e1, Or12e10, Or12e13b, Or12e14, Or12e7, Or12e8, Or12e9, Or12j2, Or12j3, Or12j5, Or12k5, Or12k7, Or12k7b, Or12k8, Or13a1, Or13a18, Or13a18b, Or13a18c,
Or13a19, Or13a19b, Or13a19c, Or13a23, Or13a25, Or13a26, Or13a26b, Or13a26c, Or13a27, Or13a27b, Or13a27c, Or13a27d, Or13a27e, Or13c25, Or13c3, Or13c3b, Or13c3c, Or13c3e, Or13c3f, Or13c3g, Or13c7, Or13c7b, Or13c7c, Or13c7d, Or13c7e,
Or13c9, Or13d1, Or13e8, Or13f5, Or13f5l1, Or13g1, Or13j1, Or13l2, Or13m2, Or13n4, Or13n4b, Or13p10, Or13p3, Or13p4, Or13p5, Or13p8b, Or13p9, Or14a257, Or14a257b, Or14a257c, Or14a257d, Or14a258, Or14a260, Or14c39, Or14c39b,
Or14c40, Or14c43, Or14j1, Or14j10b, Or14j15, Or14j3, Or14j3b, Or14j3d, Or14j3e, Or14j5, Or14j5b, Or14j5c, Or14j5e, Or14j6, Or14n1, Or14p1, Or1a1, Or1a1b, Or1aa2, Or1ad1, Or1ad5, Or1ad6, Or1ad8, Or1af1, Or1ak2,
Or1b1, Or1d2, Or1e1, Or1e16, Or1e16d, Or1e18, Or1e1c, Or1e1d, Or1e1e, Or1e1fl1, Or1e20b, Or1e21, Or1e21b, Or1e22, Or1e23, Or1e25, Or1e26b, Or1e27, Or1e27b, Or1e28, Or1e31, Or1e32, Or1e33, Or1e34, Or1e35,
Or1e35b, Or1f19, Or1f19e, Or1f19f, Or1f20, Or1f20b, Or1f20d, Or1f20e, Or1f21, Or1f21b, Or1f21c, Or1f27, Or1f28, Or1f29, Or1f29l1, Or1f30, Or1f31, Or1f32, Or1f33, Or1f45, Or1i2, Or1j1, Or1j10, Or1j12, Or1j12b,
Or1j13, Or1j13b, Or1j13c, Or1j14, Or1j15, Or1j15b, Or1j16, Or1j16b, Or1j19, Or1j20, Or1j21, Or1j22, Or1j4, Or1j8b, Or1l4, Or1l4b, Or1l8, Or1m1, Or1n1, Or1n1b, Or1n2, Or1o1, Or1o11, Or1o11c, Or1o2,
Or1o2b, Or1o2c, Or1o2e, Or1p1, Or1p1e, Or1q1, Or1s2, Or1x2, Or1x2b, Or1x2c, Or1x2d, Or2a14, Or2a20, Or2a25, Or2a5, Or2a51, Or2a52, Or2a57, Or2a7, Or2aa1, Or2ab1, Or2ad1, Or2ag1, Or2ag13, Or2ag16,
Or2ag16b, Or2ag17, Or2ag18, Or2ag19, Or2ag19b, Or2ag2, Or2ag20, Or2ag2b, Or2ah1, Or2aj4, Or2aj4b, Or2ak4, Or2ak4c, Or2ak4e, Or2ak4f, Or2ak5, Or2ak5b, Or2ak5d, Or2ak5e, Or2ak5f, Or2ak6b, Or2ak6c, Or2ak6e, Or2at1, Or2b11,
Or2b2, Or2b4, Or2bd2, Or2d2, Or2d2b, Or2d3, Or2d36, Or2d36b, Or2d3c, Or2d4, Or2f1, Or2f1b, Or2f2, Or2g1, Or2g25, Or2g7, Or2h1, Or2h15, Or2h1b, Or2h2, Or2h2c, Or2i1, Or2j3, Or2k2, Or2l13,
Or2l13c, Or2l5, Or2m12, Or2m13, Or2n1, Or2n1e, Or2n1el1, Or2n1g, Or2n1h, Or2n1i, Or2n1j, Or2n1k, Or2n1l, Or2n1n, Or2p2, Or2q1, Or2r11, Or2r3, Or2r3b, Or2t1, Or2t26, Or2t29, Or2t35, Or2t43, Or2t44,
Or2t44b, Or2t45, Or2t45b, Or2t47, Or2t47d, Or2t47e, Or2t48, Or2t48d, Or2t6, Or2v1, Or2v2, Or2v2b, Or2v2c, Or2w1, Or2w1c, Or2w2, Or2w6, Or2y11, Or2y12, Or2y13, Or2y14, Or2y15, Or2y16, Or2y1c, Or2y1d,
Or2y1e, Or2y1g, Or2y1h, Or3a1, Or3a1e, Or3a1f, Or3a4, Or4a15, Or4a15b, Or4a2, Or4a47, Or4a66, Or4a66b, Or4a68, Or4a69, Or4a70, Or4a71, Or4a72, Or4a73, Or4a77, Or4a77b, Or4a77c, Or4a77d, Or4a77e, Or4a78,
Or4a80, Or4a81, Or4b1, Or4b13b, Or4b1c, Or4b1d, Or4c1, Or4c10, Or4c102, Or4c104, Or4c105, Or4c105b, Or4c107, Or4c108, Or4c108b, Or4c109, Or4c109b, Or4c10b, Or4c11, Or4c110, Or4c111, Or4c112, Or4c112b, Or4c114, Or4c115,
Or4c116, Or4c117, Or4c117b, Or4c12, Or4c120, Or4c121, Or4c122, Or4c123, Or4c124, Or4c124b, Or4c125, Or4c127, Or4c129, Or4c15, Or4c15b, Or4c29, Or4c3, Or4c31, Or4c31b, Or4c31c, Or4c31e, Or4c35, Or4c3e, Or4c52, Or4c58,
Or4c99, Or4d10, Or4d10c, Or4d11, Or4d2, Or4d2b, Or4d5, Or4d6, Or4e5, Or4f14, Or4f14d, Or4f14e, Or4f14f, Or4f15, Or4f47, Or4f4a, Or4f4b, Or4f5, Or4f52, Or4f53, Or4f53b, Or4f54, Or4f56, Or4f57, Or4f58,
Or4f59, Or4f6, Or4f60, Or4f60b, Or4f61b, Or4f61d, Or4f62, Or4f6b, Or4f7, Or4f7b, Or4f7c, Or4g16, Or4g17, Or4g7, Or4k1, Or4k15, Or4k15c, Or4k1l1, Or4k2, Or4k35, Or4k36, Or4k37, Or4k42b, Or4k44, Or4k45,
Or4k46, Or4k48, Or4k48b, Or4k49, Or4k5, Or4k50, Or4k51, Or4k52, Or4k6, Or4k77, Or4l1, Or4m1, Or4n4, Or4n5, Or4p18, Or4p18b, Or4p19, Or4p20, Or4p22, Or4p22d, Or4p22e, Or4p23, Or4p4, Or4p7, Or4p8,
Or4q3, Or4s2, Or4x11, Or4x11c, Or4x13, Or4x5, Or4x6, Or4z4, Or51a10, Or51a25, Or51a25b, Or51a25bl1, Or51a39, Or51a41, Or51a42, Or51a7, Or51a7b, Or51aa2, Or51ab3, Or51ac3, Or51af1, Or51ag1, Or51ah3, Or51b17, Or51b4,
Or51b4b, Or51b6, Or51b6b, Or51d1, Or51e1, Or51f1, Or51f1f, Or51f1g, Or51f2, Or51f23c, Or51f4, Or51f5, Or51g1, Or51g2, Or51h1, Or51h5, Or51i1, Or51i2, Or51k1, Or51k2, Or51k7, Or51l1, Or51l14, Or51p1, Or51q1,
Or51q1d, Or51q1e, Or51r1, Or51s1, Or51t1, Or51v14, Or51v8, Or51v8b, Or52a20, Or52a20l1, Or52ab2, Or52ab2b, Or52ab4, Or52ac1, Or52ad1, Or52ae10, Or52ae7, Or52ae7b, Or52ae8, Or52ae8b, Or52b1, Or52b2, Or52b4, Or52d1, Or52d13,
Or52e15, Or52e15b, Or52e15c, Or52e18, Or52e19, Or52e2, Or52e3, Or52e4, Or52e5, Or52e51, Or52e5b, Or52e7, Or52e8, Or52e8b, Or52h1, Or52h2, Or52h7, Or52h9, Or52i2, Or52j3, Or52j3b, Or52k1, Or52k2, Or52l1, Or52l1b
